UGAGACU
Homo sapiens, miEAA, miRBase Seed family mature

microRNAs (2):
hsa-miR-3672, hsa-miR-6864-3p
